GTEx eQTL 2025
Organism: Homo sapiens
Source: Harmonizome
Significance values for all gene-SNP pairs testing likelihood that SNP affects gene expression

## chr21_45479764_G_C_b38
SNP on Chromosome 21 (Genotype Tissue Expression, rs9979601)
Genes: COL18A1

## chr18_54299403_C_G_b38
SNP on Chromosome 18 (Genotype Tissue Expression, rs34162186)
Genes: POLI

## chr15_45360505_C_T_b38
SNP on Chromosome 15 (Genotype Tissue Expression, rs1153858)
Genes: GATM

## chr22_42077599_C_T_b38
SNP on Chromosome 22 (Genotype Tissue Expression, rs133383)
Genes: NAGA

## chrX_101408672_C_G_b38
SNP on Chromosome X (Genotype Tissue Expression, rs3027580)
Genes: NAT8

## chr2_127627649_C_G_b38
SNP on Chromosome 2 (Genotype Tissue Expression, rs10164978)
Genes: MYO7B

## chr6_32644559_G_A_b38
SNP on Chromosome 6 (Genotype Tissue Expression, rs9273081)
Genes: HLA-DQB2

## chr16_1828520_C_G_b38
SNP on Chromosome 16 (Genotype Tissue Expression, rs1065584)
Genes: FAHD1

## chr7_64884500_T_G_b38
SNP on Chromosome 7 (Genotype Tissue Expression, rs13223080)
Genes: ZNF273

## chr8_81814966_T_C_b38
SNP on Chromosome 8 (Genotype Tissue Expression, rs774475)
Genes: SNX16

## chr16_58711437_T_C_b38
SNP on Chromosome 16 (Genotype Tissue Expression, rs30839)
Genes: GOT2

## chr6_49412408_A_G_b38
SNP on Chromosome 6 (Genotype Tissue Expression, rs9463473)
Genes: CENPQ

## chr4_121660079_C_T_b38
SNP on Chromosome 4 (Genotype Tissue Expression, rs59255781)
Genes: ANXA5

## chr12_63671642_T_C_b38
SNP on Chromosome 12 (Genotype Tissue Expression, rs12231971)
Genes: DPY19L2

## chrX_10160911_C_T_b38
SNP on Chromosome X (Genotype Tissue Expression, rs5979269)
Genes: CLCN4

## chr17_17844200_C_T_b38
SNP on Chromosome 17 (Genotype Tissue Expression, rs9915248)
Genes: TOM1L2

## chr6_31272264_C_T_b38
SNP on Chromosome 6 (Genotype Tissue Expression, rs2524094)
Genes: HLA-C

## chr2_241249816_T_C_b38
SNP on Chromosome 2 (Genotype Tissue Expression, rs12475607)
Genes: SEPTIN2

## chr19_33509084_C_T_b38
SNP on Chromosome 19 (Genotype Tissue Expression, rs12976422)
Genes: PEPD

## chr18_62200832_T_C_b38
SNP on Chromosome 18 (Genotype Tissue Expression, rs17069572)
Genes: PIGN

## chr6_32652946_G_T_b38
SNP on Chromosome 6 (Genotype Tissue Expression, rs17612865)
Genes: HLA-DQB2

## chr2_151337870_ATAACT_A_b38
SNP on Chromosome 2 (Genotype Tissue Expression, rs138217552)
Genes: TNFAIP6

## chr17_46496508_C_G_b38
SNP on Chromosome 17 (Genotype Tissue Expression, rs75104997)
Genes: ARL17B, LRRC37A2

## chr1_94855162_T_C_b38
SNP on Chromosome 1 (Genotype Tissue Expression, rs11165263)
Genes: SLC44A3, CNN3

## chr3_48237782_A_AT_b38
SNP on Chromosome 3 (Genotype Tissue Expression, rs143299891)
Genes: ZNF589

## chr2_180004430_C_T_b38
SNP on Chromosome 2 (Genotype Tissue Expression, rs56268693)
Genes: CWC22

## chr2_152432458_T_C_b38
SNP on Chromosome 2 (Genotype Tissue Expression, rs10179385)
Genes: FMNL2

## chr2_86195693_T_G_b38
SNP on Chromosome 2 (Genotype Tissue Expression, rs9653508)
Genes: IMMT

## chr19_55464864_C_A_b38
SNP on Chromosome 19 (Genotype Tissue Expression, rs73606292)
Genes: C19orf85

## chr4_75562025_C_T_b38
SNP on Chromosome 4 (Genotype Tissue Expression, rs35715485)
Genes: ODAPH

